Organism: Bos taurus
Source: Gene Ontology annotations
Aspect: biological process
Evidence codes: IEA electronic annotation

Genes annotated directly (1):
- FYCO1 (FYVE and coiled-coil domain autophagy adaptor 1): involved in, IEA

GO term: plus-end-directed vesicle transport along microtubule
The directed movement of a vesicle towards the plus end of a microtubule, mediated by motor proteins. This process begins with the attachment of a vesicle to a microtubule, and ends when the vesicle reaches its final destination.
Identifier: GO:0072383
Synonyms: microtubule plus-end-directed vesicle localization
Parent terms: is a vesicle transport along microtubule; is a plus-end-directed organelle transport along microtubule
